PMC3750403 F3
Homo sapiens, Enrichr library PFOCR Pathways 2023

Study: PMC3750403
Set type: genes read from a pathway figure of a published paper
Resource: https://pfocr.wikipathways.org/

Genes (13):
CREB1, ELK1, ERAP2, FECH, FOXO3, GPSM3, MYC, PHC2, S100A12, SP2, TF, TLR4, TRF
